microRNA set: midbrain dopaminergic neuron differentiation
Species: Homo sapiens
Database: miEAA, miRPathDB GO Biological process mature

microRNAs (2):
- hsa-miR-206
- hsa-miR-34a-3p
